positive regulation of oligodendrocyte differentiation (GO:0048714)
Mus musculus, miEAA, GO Annotations indirect mature

microRNAs (88):
- mmu-miR-124-3p
- mmu-miR-126a-5p
- mmu-miR-141-3p
- mmu-miR-143-3p
- mmu-miR-146a-5p
- mmu-miR-150-5p
- mmu-miR-153-3p
- mmu-miR-155-5p
- mmu-miR-15a-5p
- mmu-miR-17-5p
- mmu-miR-181a-5p
- mmu-miR-1843a-5p
- mmu-miR-188-5p
- mmu-miR-190a-5p
- mmu-miR-1912-3p
- mmu-miR-1941-5p
- mmu-miR-199a-3p
- mmu-miR-199b-3p
- mmu-miR-1a-3p
- mmu-miR-200a-3p
- mmu-miR-210-3p
- mmu-miR-223-3p
- mmu-miR-23a-3p
- mmu-miR-23b-3p
- mmu-miR-24-3p
- mmu-miR-26a-5p
- mmu-miR-27a-3p
- mmu-miR-27b-3p
- mmu-miR-297a-5p
- mmu-miR-298-5p
- mmu-miR-3069-3p
- mmu-miR-3074-5p
- mmu-miR-3076-3p
- mmu-miR-3076-5p
- mmu-miR-3095-3p
- mmu-miR-30e-5p
- mmu-miR-3102-3p
- mmu-miR-3102-5p
- mmu-miR-3109-3p
- mmu-miR-323-5p
- mmu-miR-324-3p
- mmu-miR-340-5p
- mmu-miR-344d-3p
- mmu-miR-344e-3p
- mmu-miR-34a-5p
- mmu-miR-34b-5p
- mmu-miR-34c-5p
- mmu-miR-3572-3p
- mmu-miR-369-3p
- mmu-miR-370-3p
- mmu-miR-374b-5p
- mmu-miR-377-3p
- mmu-miR-378a-3p
- mmu-miR-410-3p
- mmu-miR-425-5p
- mmu-miR-448-3p
- mmu-miR-449a-5p
- mmu-miR-449b
- mmu-miR-449c-5p
- mmu-miR-466d-5p
- mmu-miR-466h-5p
- mmu-miR-466i-5p
- mmu-miR-466j
- mmu-miR-466k
- mmu-miR-466l-5p
- mmu-miR-466m-5p
- mmu-miR-466n-5p
- mmu-miR-471-3p
- mmu-miR-487b-3p
- mmu-miR-488-3p
- mmu-miR-5101
- mmu-miR-5127
- mmu-miR-654-3p
- mmu-miR-666-3p
- mmu-miR-669a-3-3p
- mmu-miR-669a-3p
- mmu-miR-669f-3p
- mmu-miR-669m-5p
- mmu-miR-669o-3p
- mmu-miR-693-3p
- mmu-miR-694
- mmu-miR-706
- mmu-miR-709
- mmu-miR-741-3p
- mmu-miR-758-3p
- mmu-miR-7b-5p
- mmu-miR-9-5p
- mmu-miR-99b-5p
